Organism: Homo sapiens
Source: Harmonizome dataset Reactome Pathways
Set type: pathway
Association: protein-pathway associations from curated pathways
Measurement: association by literature curation

Genes (12):
- PPP2R1B (protein phosphatase 2 scaffold subunit Abeta)
- PRIM1 (DNA primase subunit 1)
- PPP2CB (protein phosphatase 2 catalytic subunit beta)
- PPP2R1A (protein phosphatase 2 scaffold subunit Aalpha)
- E2F1 (E2F transcription factor 1)
- TFDP1 (transcription factor Dp-1)
- PRIM2 (DNA primase subunit 2)
- PPP2R3B (protein phosphatase 2 regulatory subunit B''beta)
- PPP2CA (protein phosphatase 2 catalytic subunit alpha)
- POLA1 (DNA polymerase alpha 1, catalytic subunit)
- RB1 (RB transcriptional corepressor 1)
- POLA2 (DNA polymerase alpha 2, accessory subunit)

Gene list: Inhibition of replication initiation of damaged DNA by RB1/E2F1
Link: http://www.reactome.org/PathwayBrowser/#/R-HSA-113501
